Organism: Rattus norvegicus
Source: miEAA, miRWalk GO mature

microRNAs (1):
rno-miR-322-5p

microRNA set: GO0033018 sarcoplasmic reticulum lumen
